PLXNB1 (Homo sapiens): relations recorded in curated interaction databases

PLXNB1 interacts with AKT1 (BioGRID) [PMID 19805522]; ARHGEF11 (IntAct/BioGRID/HPRD) [PMID 12123608, 12183458, 12220504, 12730235, 22404908]; ARHGEF12 (BioGRID/HPRD) [PMID 12220504]; CENPO (IntAct/BioGRID) [PMID 26496610]; CENPU (IntAct/BioGRID) [PMID 26496610]; CFAP298 (IntAct/BioGRID) [PMID 26496610]; CTDSPL (HPRD) [PMID 12123608]; DIAPH1 (IntAct/BioGRID) [PMID 26496610]; ERBB2 (IntAct) [PMID 22404908]; GGH (BioGRID) [PMID 33961781]; GRB2 (BioGRID) [PMID 19805522, 22505611]; HBA1 (IntAct/BioGRID) [PMID 28514442, 33961781]; HBA2 (IntAct/BioGRID) [PMID 28514442, 33961781]; HBB (IntAct/BioGRID) [PMID 28514442, 33961781]; HNRNPD (IntAct/BioGRID) [PMID 26496610]; HRAS (BioGRID) [PMID 30639242]; ISG20 (BioGRID) [PMID 33961781]; KMT2A (HPRD) [PMID 12123608]; L1CAM (BioGRID) [PMID 25315821]; MECOM (BioGRID) [PMID 23858473]; MET (IntAct/HPRD) [PMID 12198496, 15184888, 22404908]; MRAS (IntAct) [PMID 19444311]; MRPL19 (BIND) [PMID 15642257]; MST1R (IntAct) [PMID 15184888]; NRP1 (BioGRID) [PMID 25315821].
PLXNB1 interacts with NRP2 (BioGRID) [PMID 25315821]; PLCG1 (BioGRID) [PMID 19805522]; PLCG2 (BioGRID) [PMID 19805522]; PLXNA1 (BioGRID/HPRD) [PMID 12559962, 25315821]; RAC1 (BIND/HPRD) [PMID 12123608, 15642257]; RHOA (BioGRID) [PMID 19805522]; RHOD (IntAct) [PMID 22404908]; RIGI (BioGRID) [PMID 32513696]; RND1 (BIND/IntAct/DIP/BioGRID/HPRD) [PMID 12730235, 14732713, 15297673, 22807448, 25531777, 29040270]; RND2 (IntAct/BioGRID) [PMID 12730235, 22807448, 29040270]; RND3 (IntAct/BioGRID) [PMID 12730235, 14732713, 22807448, 29040270]; SEMA4A (IntAct) [PMID 17318185]; SEMA4D (IntAct/DIP/BioGRID/HPRD) [PMID 11937491, 20877282]; SGTB (IntAct/BioGRID) [PMID 26496610]; SMPX (IntAct/BioGRID) [PMID 28514442, 33961781]; SOX4 (BioGRID) [PMID 25969425]; TGOLN2 (BioGRID) [PMID 35696571]; TRIM67 (BioGRID) [PMID 36215168].
PLXNB1 is in a complex with NRP1 (CORUM) [PMID 10520995]; SEMA4D (CORUM) [PMID 10520995].